Organism: Homo sapiens
Source: Harmonizome dataset Reactome Pathways 2014
Set type: pathway

Genes (13):
VPS37B UBC FURIN PPIA UBA52 TSG101 RPS27A VPS37D NMT2 UBB VPS28 VPS37C VPS37A

Gene set: Assembly Of The HIV Virion
Link: http://www.reactome.org/PathwayBrowser/#/R-HSA-175474
